Organism: Danio rerio
Source: Alliance of Genome Resources curated wild-type expression
Aspect: zebrafish anatomy

Genes expressed here (33):
- aplnra (apelin receptor a): (Pharyngula:Prim-5, RNA in situ) PMID:17085078
- cd248b (CD248 molecule, endosialin b): (Hatching:Pec-fin, RNA in situ) PMID:31451113; (Hatching:Long-pec, RNA in situ) PMID:31451113
- cdh5 (cadherin 5): (Pharyngula:Prim-5, RNA in situ) PMID:16719917
- cnn2 (calponin 2): (Pharyngula:Prim-15, RNA in situ) PMID:16317011; (Pharyngula:Prim-5, RNA in situ) PMID:16317011
- elmo1 (engulfment and cell motility 1 (ced-12 homolog, C. elegans)): (Pharyngula:Prim-5, RNA in situ) PMID:20466982
- elmo2 (engulfment and cell motility 2): (Hatching:Long-pec, RNA in situ) PMID:27476657; (Larval:Protruding-mouth, RNA in situ) PMID:27476657; 1 more
- eng (endoglin): (Pharyngula:Prim-5, RNA in situ) PMID:37264878
- erg (ETS transcription factor ERG): (Pharyngula:Prim-5, RNA in situ) PMID:19027849
- fabp4a (fatty acid binding protein 4a): (Pharyngula:Prim-5, RNA in situ) PMID:28443032; (Pharyngula:Prim-25, RNA in situ) PMID:28443032; 1 more
- flt1 (fms related receptor tyrosine kinase 1): (Pharyngula:Prim-5, RNA in situ) PMID:26483474
- flt4 (fms related receptor tyrosine kinase 4): (Pharyngula:Prim-5, RNA in situ) PMID:16617120; (Pharyngula:Prim-5, RNA in situ) PMID:17722983
- foxl2a (forkhead box L2a): (Pharyngula:Prim-5, RNA in situ) PMID:36341978
- foxl2b (forkhead box L2b): (Pharyngula:Prim-5, RNA in situ) PMID:36341978
- hlx1 (H2.0 like homeo box 1): (Pharyngula:Prim-15, RNA in situ) PMID:22921365
- iqgap1 (IQ motif containing GTPase activating protein 1): (Pharyngula:Prim-25, RNA in situ) PMID:26286209; (Hatching:Long-pec, RNA in situ) PMID:26286209
- iqgap2 (IQ motif containing GTPase activating protein 2): (Pharyngula:Prim-5, RNA in situ) PMID:26286209
- itga4 (integrin subunit alpha 4): (Pharyngula:Prim-15, RNA in situ) PMID:28179432
- kdr (kinase insert domain receptor (a type III receptor tyrosine kinase)): (Pharyngula:Prim-5, RNA in situ) PMID:26483474
- kdrl (kinase insert domain receptor like): (Pharyngula:Prim-5, RNA in situ) PMID:26483474; (Pharyngula:Prim-5, RNA in situ) PMID:22921365
- limk1a (LIM domain kinase 1a): (Pharyngula:Prim-15, RNA in situ) PMID:17300993; (Pharyngula:Prim-5, RNA in situ) PMID:17300993
- limk2 (LIM domain kinase 2): (Pharyngula:Prim-15, RNA in situ) PMID:17300993
- mrc1a (mannose receptor, C type 1a): (Pharyngula:Prim-5, RNA in situ) PMID:19504456
- naa35 (N-alpha-acetyltransferase 35, NatC auxiliary subunit): (Pharyngula:Prim-5, RNA in situ) PMID:16484612
- nrp1b (neuropilin 1b): (Pharyngula:Prim-5, RNA in situ) PMID:26483474
- pdlim3a (PDZ and LIM domain 3a): (Hatching:Long-pec, RNA in situ) PMID:17045553
- she (Src homology 2 domain containing E): (Pharyngula:Prim-5, RNA in situ) PMID:19504456
- st3gal2 (ST3 beta-galactoside alpha-2,3-sialyltransferase 2): (Pharyngula:Prim-5, RNA in situ) PMID:25534026
- stat1b (signal transducer and activator of transcription 1b): (Hatching:Long-pec, RNA in situ) PMID:21914475
- thsd1 (thrombospondin, type I, domain containing 1): (Pharyngula:Prim-5, RNA in situ) PMID:26822228
- tpm4a (tropomyosin 4a): (Pharyngula:Prim-5, RNA in situ) PMID:18583338; (Pharyngula:Prim-15, RNA in situ) PMID:18583338; 1 more
- vegfaa (vascular endothelial growth factor Aa): (Hatching:Long-pec, RNA in situ) PMID:26483474; (Pharyngula:Prim-25, RNA in situ) PMID:26483474; 3 more
- vegfba (vascular endothelial growth factor Ba): (Pharyngula:High-pec, RNA in situ) PMID:26483474; (Pharyngula:Prim-15, RNA in situ) PMID:26483474; 3 more
- yrk (Yes-related kinase): (Pharyngula:Prim-5, RNA in situ) PMID:19504456

Structure: mid cerebral vein
The mesencephalic veins (MsV) enter the mid cerebral veins (MCeV) at the dorsal midline. THe MCeVs originate at the dorsal midline, proceed laterally in a ventral direction to drain into the paired primordial midbrain channels (PHBC).
Identifier: ZFA:0005010
Synonyms: MCeV; MeCV; mid-cerebral vein; middle cerebral vein
Parent terms: is a vein; part of cranial blood vessel
